Organism: Xenopus tropicalis
Source: Alliance of Genome Resources disease annotations
Evidence codes: IEA electronic annotation

Associated genes (3):
- fgfr2 (fibroblast growth factor receptor 2): implicated via orthology, IEA based on FGFR2 (Hsa)
- twist1 (twist family bHLH transcription factor 1): implicated via orthology, IEA based on TWIST1 (Hsa), Twist1 (Mmu), hlh-8 (Cel)
- twist2 (twist family bHLH transcription factor 2): implicated via orthology, IEA based on hlh-8 (Cel)

Disease: Saethre-Chotzen syndrome
An acrocephalosyndactylia that has material basis in a genetic mutation in the TWIST1 gene which results in premature fusion located in skull.
Identifier: DOID:14768
Synonyms: acrocephalosyndactylies, type 3; acrocephalosyndactylies, type III; acrocephalosyndactyly III; acrocephalosyndactyly type III; ACS3; ACS III
Parent terms: is a autosomal dominant disease; is a acrocephalosyndactylia
